Gene set: H3K27me3_mammary epithelial cell_hg19_1
Species: Homo sapiens
Database: Harmonizome dataset ENCODE Transcription Factor Binding Site Profiles
Set type: transcription factor binding site profile
Association: gene-transcription factor binding site profile associations by binding of transcription factor near transcription start site of gene in cell line
Measurement: transcription factor DNA-binding by ChIP-seq

Genes (2166):
A4GALT, ABCA17P, ABCA3, ABCB4, ABCB5, ABCB7, ABCC13, ABCC8, ABHD12B, ABLIM2, ABO, ABR, ABRA, ACAN, ACE, ACHE, ACO2, ACOT4, ACOX2, ACOXL, ACSL4, ACSL6, ACSM4, ACSS3, ACTA1,
ACTL6B, ACTN2, ACTR3C, ACVR1B, ACVRL1, ADAD1, ADAM11, ADAM22, ADAM23, ADAM30, ADAMTS10, ADAMTS12, ADAMTS14, ADAMTS16, ADAMTS17, ADAMTS18, ADAMTS19, ADAMTS2, ADAMTS20, ADAMTS3, ADAMTS5, ADAMTS8, ADAMTSL3, ADAP2, ADARB2,
ADCY1, ADCY2, ADCY4, ADGRA1, ADGRA2, ADGRB3, ADGRE3, ADGRG2, ADGRL1, ADGRL4, ADM2, ADORA2A-AS1, ADRA1A, ADRA2C, ADRB1, ADRB3, AEBP1, AGBL4, AGTR1, AGXT2, AIF1L, AIFM3, AIRE, AJM1, AKAIN1,
ALDH1A2, ALDH2, ALDH5A1, ALKAL1, ALKAL2, ALOX15, ALOX5, AMER2, AMER3, AMIGO1, AMN, AMPH, AMZ1, ANGPT4, ANKFN1, ANKRD18B, ANKRD18DP, ANKRD19P, ANKRD27, ANKRD33B, ANKRD34C, ANKRD36BP2, ANKRD55, ANKS1B, ANO3,
ANO5, APBB1, APC2, APCDD1, APOB, APOBEC3A, APOL3, AQP1, AQP4, AQP4-AS1, ARC, ARF1, ARFGEF3, ARHGAP44, ARHGAP6, ARHGDIG, ARHGEF40, ARID3C, ARK2C, ARMCX2, ARMH4, ART5, ARVCF, ASAH2, ASB14,
ASB2, ASCL1, ASCL2, ASCL4, ASGR1, ASIC2, ASIC4, ASPDH, ASPG, ASPNAT, ASTN2, ASXL3, ATCAY, ATF7IP2, ATOH1, ATOH7, ATP10A, ATP13A4, ATP13A5, ATP1B2, ATP2A3, ATP2B2, ATP2C2, ATP4B, ATP6V0A4,
ATP6V1C2, ATP8A2, ATRNL1, ATXN8OS, AUTS2, AVP, AVPR1A, AVPR1B, B3GALT1, B3GALT5-AS1, B3GAT1, B3GNT7, B4GALNT2, B4GALNT4, BAALC, BAALC-AS2, BAIAP3, BAMBI, BANK1, BARHL1, BARHL2, BATF, BCAN, BCAS1, BCAT1,
BCL2, BCL2L14, BCL9, BEAN1, BEGAIN, BEND5, BHLHA9, BHLHE22, BHMT, BIK, BIN1, BLVRB, BMERB1, BMI1, BMP3, BMP7, BMP8A, BMP8B, BMPER, BNC2, BPESC1, BPIFA1, BPIFB1, BPIFC, BRINP3,
BRS3, BRSK1, BRSK2, BSN, BSN-DT, BSND, BSPH1, BSPRY, BST1, BSX, BTBD17, BTK, BTLA, BTN1A1, BTNL8, C11orf87, C14orf180, C14orf39, C16orf82, C19orf73, C1orf115, C1orf87, C1orf94, C1QL1, C1QL2,
C1QL3, C1QTNF4, C1QTNF5, C1QTNF7, C1QTNF8, C2CD4A, C2CD4C, C2orf66, C2orf72, C3orf36, C3orf70, C3orf80, C9orf152, CA4, CABP7, CACNA1A, CACNA1B, CACNA1G, CACNA2D1, CACNA2D2, CACNA2D3, CACNB2, CACNB4, CACNG6, CACNG8,
CADM2, CADM3, CADM4, CADPS2, CALB1, CALCA, CALCB, CALHM6, CALY, CAMK1D, CAMK1G, CAMK2N2, CAND2, CARMN, CASC15, CASKIN1, CATSPERZ, CBLN2, CBLN4, CBS, CBX2, CBX7, CCDC136, CCDC140, CCDC149,
CCDC166, CCDC170, CCDC180, CCDC184, CCDC185, CCDC3, CCDC85A, CCDC88C, CCER1, CCIN, CCL1, CCL16, CCL23, CCL3, CCN3, CCNB3, CCNI2, CCNP, CCR7, CCRL2, CD14, CD1A, CD1B, CD1C, CD244,
CD248, CD302, CD34, CD38, CD7, CD70, CD72, CDC27, CDC37, CDCA4, CDH12, CDH18, CDH20, CDH23, CDH4, CDH6, CDH7, CDH8, CDHR1, CDK4, CDKN1C, CDO1, CDRT7, CDYL2, CEACAM3,
CEACAM8, CEBPA, CELF5, CELF6, CER1, CERS1, CFAP100, CFAP161, CFAP221, CFAP276, CFAP47, CFAP74, CFAP90, CFAP91, CGNL1, CGREF1, CH25H, CHAD, CHCHD7, CHD5, CHDH, CHL1, CHN1, CHRD, CHRDL1,
CHRDL2, CHRM1, CHRNA1, CHRNA2, CHRNA3, CHRNA4, CHRNA7, CHRNB2, CHRNB4, CHST1, CHST8, CHSY3, CILP2, CIMAP1A, CIMAP1B, CIMAP1D, CIZ1, CKB, CKM, CLCA1, CLCNKA, CLCNKB, CLDN11, CLDN3, CLDN5,
CLEC12A, CLEC14A, CLEC2L, CLEC4E, CLEC4G, CLEC6A, CLK3, CLPS, CLPSL2, CLRN1, CLRN1-AS1, CLUL1, CLVS2, CMKLR2, CMPK2, CMTM2, CMTM8, CNFN, CNGA4, CNIH3, CNMD, CNN1, CNNM1, CNRIP1, CNTN4,
CNTN5, CNTNAP2, CNTNAP4, CNTNAP5, COCH, COL1A1, COL23A1, COL24A1, COL25A1, COL26A1, COL27A1, COL4A3, COL4A4, COL4A5, COL4A6, COL5A1, COL5A3, COL6A2, COL6A5, COL9A1, COL9A2, COL9A3, COLEC12, COLGALT2, COMP,
COX4I2, COXFA4L2, COXFA4L3, CPA3, CPAMD8, CPEB1, CPLX1, CPLX2, CPLX3, CPN1, CPNE4, CPNE5, CPNE7, CPT1C, CPXM1, CPZ, CRABP1, CRACR2A, CRB1, CRB2, CREB3L1, CREB3L3, CRH, CRHBP, CRIP1,
CRMP1, CRTAC1, CRX, CRYBA2, CRYBB1, CRYGN, CSDC2, CSF3R, CSMD1, CSMD2, CST7, CTCFL, CTNNA3, CTNND2, CTSF, CTSH, CTSL3P, CWH43, CXCL12, CXCL16, CXCL17, CXCR4, CXXC1P1, CXXC4, CYB5A,
CYGB, CYP11A1, CYP1B1, CYP2A6, CYP2A7, CYP2G1P, CYP2S1, CYP4A11, CYP4F22, CYP4F8, CYP7A1, CYP7B1, CYS1, CYTL1, CYYR1, DACH1, DACH2, DACT3, DAPK1, DAPK2, DBX1, DCC, DCHS2, DCLK1, DCLK2,
DCT, DEFB123, DEFB128, DEFB132, DEGS2, DES, DEUP1, DGAT2, DGCR5, DGKI, DGKZ, DIAPH2, DIO3, DIPK1B, DIRAS1, DIRAS2, DISC1, DISC2, DLEU7, DLG3, DLGAP1, DLL3, DLL4, DMRT1, DMRTA2,
DNAH10, DNAH2, DNAH6, DNAH8, DNAI2, DNAJA1P5, DNAJA4, DNASE1L2, DNER, DNM1, DNMT3B, DOC2A, DOC2B, DOCK10, DOCK3, DOCK8, DOCK8-AS1, DOK5, DOK6, DPEP1, DPF1, DPP6, DPY19L2, DPY19L2P4, DPYSL2,
DPYSL4, DPYSL5, DRAXIN, DRC7, DRD1, DRD4, DRD5, DSP, DTNA, DUSP21, DUSP26, DUSP4, DYDC1, DYDC2, DYNAP, DYNLT5, DYRK4, DYTN, E2F2, EBF2, EBF3, EBI3, ECEL1, ECEL1P2, ECRG4,
EDA, EFCAB13, EFCC1, EFNA2, EFNB3, EFR3B, EGFL6, EGFLAM, EGR4, EIF3D, EIF4E1B, ELANE, ELAPOR1, ELAPOR2, ELAVL3, ELAVL4, ELFN2, ELMO1, ELMOD1, ELN, ELOVL2, ELSPBP1, EMILIN2, EMILIN3, EML6,
EMX2, ENPEP, ENPP2, ENPP4, ENTHD1, ENTREP2, EOMES, EPB41L3, EPB41L4B, EPHA3, EPHA4, EPHA6, EPHA7, EPHB2, EPHB6, EPO, EPOP, EPS8L3, EQTN, ERBB4, ERICH3, ERICH5, ERICH6B, ERMN, ERN2,
ESPN, ESRRG, ESYT3, ETNPPL, EVX1, EYA2, EYA4, FAAH, FABP7, FADS6, FAHD1, FAM106C, FAM120A2P, FAM124A, FAM124B, FAM131B, FAM133A, FAM149A, FAM163A, FAM174B, FAM178B, FAM181B, FAM184B, FAM187B, FAM216B,
FAM3B, FAM78B, FAM81A, FAM99B, FANK1, FARP1, FAT4, FBLL1, FBLN5, FBLN7, FBN1, FBN3, FBP1, FBXL12, FBXL15, FBXL16, FBXL7, FBXO39, FCGBP, FCGRT, FCHO1, FCRL1, FERRY3, FEZF2, FFAR4,
FGF10, FGF13, FGF14, FGF17, FGF18, FGF19, FGF20, FGF3, FGF4, FGF9, FGFR3, FGR, FHL1, FIGNL2, FLJ16779, FLJ22184, FLJ36777, FLJ43879, FLJ44635, FLT4, FMN2, FMO6P, FNDC1, FNDC5, FOLR2,
FOXA3, FOXB1, FOXD4, FOXD4L1, FOXE1, FOXE3, FOXI2, FOXI3, FOXL2, FOXL2NB, FOXP2, FOXR2, FOXS1, FREM1, FREM3, FRMD3, FRMPD4, FSCN2, FTCD, FUBP3, FUCA1, FUT2, FUT9, FXYD6, FXYD6-FXYD2,
FZD10, G6PC1, GAB3, GABRA1, GABRA2, GABRA4, GABRA5, GABRB2, GABRB3, GABRD, GABRG1, GAD2, GAL3ST1, GALNT10, GALNT13, GALNT16, GALNT9, GALNTL6, GALP, GALR1, GALR3, GAPDHS, GAREM2, GAS2L2, GAS7,
GATA5, GATM, GBGT1, GBX2, GCGR, GCK, GCM2, GDAP1L1, GDF1, GDF2, GDPD5, GFI1B, GFPT2, GFRA2, GFRA3, GFRAL, GGACT, GHRH, GHSR, GIMAP1, GIMAP1-GIMAP5, GIMAP4, GIMAP8, GIPC2, GIPC3,
GJA4, GJB6, GJD2, GLB1L3, GLDC, GLIS1, GLS2, GLT1D1, GLYCAM1, GML, GNA14, GNB3, GNG13, GNG4, GNG7, GNG8, GP5, GPC3, GPC4, GPC5, GPM6A, GPM6B, GPR101, GPR132, GPR139,
GPR149, GPR150, GPR158, GPR160, GPR162, GPR25, GPR26, GPR4, GPR50, GPR62, GPR63, GPR78, GPR83, GPR88, GPRC5C, GPRIN3, GRAP2, GREB1L, GREM1, GREP1, GRIA3, GRIA4, GRID1, GRIK1, GRIK1-AS1,
GRIK3, GRIK5, GRIN1, GRIN2A, GRIN2B, GRIN2C, GRIN2D, GRIN3A, GRIN3B, GRK1, GRM1, GRM3, GRM6, GRM7, GRM8, GRP, GSC, GSC2, GSTA7P, GSTM3, GSX2, GUCY1A1, GVINP1, GYG2, HAAO,
HAGH, HAND2, HAND2-AS1, HAO2, HAP1, HAPLN4, HAS1, HBA1, HBM, HCN1, HCN2, HCRT, HCRTR1, HCRTR2, HDAC5, HDC, HDHD5, HECW1, HEMGN, HES3, HES4, HES5, HEY2, HGF, HHEX,
HID1, HLA-DQA1, HMGB3P1, HMGCS2, HNF1B, HNF4A, HOTTIP, HOXA13, HOXA9, HOXB4, HOXB7, HOXC11, HOXC12, HOXD10, HPCA, HPCAL4, HPGD, HRH3, HRK, HS3ST3A1, HS3ST3B1, HS3ST4, HS6ST2, HS6ST3, HSD11B1L,
HSD17B10, HSD3B2, HSF4, HSPA12A, HSPA12B, HSPA2, HSPA5, HTR1A, HTR1B, HTR1E, HTR1F, HTR2C, HTR3B, HTR3C, HTR5A, HTR6, HTRA3, HUNK, HVCN1, ICA1, ICAM1, ICAM5, IFNA13, IFNA2, IFNA6,
IFNA8, IFNAR1, IFNB1, IGDCC3, IGDCC4, IGF1, IGF2BP3, IGFBP3, IGFBP5, IGFL1, IGFL4, IGLON5, IGSF10, IGSF21, IGSF9B, IKZF1, IL12RB2, IL13, IL17C, IL17RB, IL17RD, IL17REL, IL1RAPL1, IL20RA, IL21R,
IL37, ILDR2, IMP3, INA, INPP5J, INSL5, INSM1, INSM2, INSR, INSRR, IPCEF1, IQCF4P, IQCF6, IQCJ, IQCJ-SCHIP1, IQGAP2, ISM1, ISM2, ITGA4, ITGA8, ITGAD, ITGAL, ITGB3, ITIH5, ITPKA,
ITPRIPL1, JAKMIP1, JAM2, JAM3, JCAD, JDP2, JPH3, JPH4, KAAG1, KANK4, KAZN, KBTBD11, KBTBD12, KCNA4, KCNA5, KCNA7, KCNB2, KCNC1, KCNC2, KCNC3, KCNC4, KCND3, KCNE3, KCNG1, KCNG3,
KCNG4, KCNH1, KCNH2, KCNH3, KCNH4, KCNH6, KCNH8, KCNIP4, KCNIP4-IT1, KCNJ12, KCNJ3, KCNJ4, KCNJ6, KCNJ8, KCNK13, KCNK3, KCNK4, KCNK5, KCNK9, KCNMB4, KCNN1, KCNN2, KCNQ1, KCNQ1DN, KCNQ2,
KCNQ3, KCNS1, KCNS2, KCNT2, KCTD8, KDR, KEL, KHDRBS2, KIAA1217, KIAA1614, KIAA1755, KIF19, KIF25, KIF26A, KIF26B, KIF5C, KIRREL2, KIRREL3, KIRREL3-AS3, KISS1R, KIT, KL, KLF1, KLF14, KLF15,
KLHDC7B, KLHL1, KLHL33, KLHL35, KLK14, KLK3, KLRD1, KLRG2, KNDC1, KRABD1, KRT19P2, KRT28, KRT32, KRT38, KRT82, KRT85, KRTAP10-4, KRTAP12-3, KRTAP12-4, KRTAP13-1, KRTAP25-1, KRTAP26-1, KRTAP5-5, KRTAP5-6, KRTAP5-7,
KRTAP9-3, KSR2, KY, L3MBTL4, LAMA2, LAMA4, LAMC3, LAMP5, LARGE2, LAYN, LBX1, LCE2D, LCN10, LCN6, LCN8, LCNL1, LDHAL6A, LDLRAD4, LEF1, LELP1, LFNG, LGALS17A, LGI1, LGI2, LGI3,
LGMN, LGR6, LGSN, LHB, LHFPL3, LHFPL4, LHX5, LHX9, LIN28A, LIN7A, LINC00028, LINC00092, LINC00163, LINC00229, LINC00326, LINC00327, LINC00426, LINC00475, LINC00523, LINC01548, LINC01559, LINC02897, LINC03147, LINGO3, LINGO4,
LKAAEAR1, LMF1, LMO1, LMOD1, LMOD2, LMTK1, LMTK3, LOC100129534, LOC100129935, LOC100130417, LOC100132831, LOC100132891, LOC100271832, LOC100272217, LOC100287846, LOC100288974, LOC100506469, LOC100507472, LOC100631378, LOC143188, LOC154872, LOC200726, LOC283038, LOC285484, LOC285768,
LOC286059, LOC339666, LOC375196, LOC392232, LOC400958, LOC401463, LOC407835, LOC440461, LOC440600, LOC441025, LOC642852, LOC643802, LOC643923, LOC644189, LOC644554, LOC653486, LOC728392, LOC728989, LOC729911, LONRF3, LPA, LPL, LRCH2, LRFN5, LRG1,
LRGUK, LRP2, LRP3, LRRC10B, LRRC18, LRRC26, LRRC30, LRRC38, LRRC3B, LRRC4B, LRRC61, LRRC8D, LRRIQ4, LRRN1, LRRTM1, LRTM2, LSAMP, LTF, LTK, LUM, LUZP2, LVRN, LY6S-AS1, LY9, LYPD1,
LYPD6, LYPD6B, LYSMD2, LYZL6, LZTR1, MAB21L1, MACF1, MAD2L2, MADCAM1, MAFB, MAGI2, MAGI2-AS3, MAK, MAL, MAP1B, MAP3K19, MAP6, MAPK4, MAPK8IP2, MAPKBP1, MAPRE2, MARCHF1, MARK2P9, MAS1, MAST1,
MATK, MATN3, MATN4, MC3R, MC4R, MC5R, MCEMP1, MCF2L2, MCHR1, MCHR2, MCOLN2, MDGA1, MDGA2, MDK, MEDAG, MEF2B, MEGF11, MEGF6, MEGF8, MEIOC, MEIS3, MEOX2, MERTK, MESP1, METRNL,
METTL21C, MFRP, MFSD2B, MFSD6L, MGA, MGAT3, MGC16275, MIAT, MICOS13, MICU3, MINAR1, MIOX, MIR1179, MIR1181, MIR124-3, MIR1246, MIR1247, MIR1257, MIR1266, MIR129-2, MIR1298, MIR147B, MIR1915HG, MIR196A2, MIR206,
MIR211, MIR2276, MIR3151, MIR3529, MIR3621, MIR3648-1, MIR3660, MIR3665, MIR3666, MIR3687-1, MIR369, MIR3928, MIR3945, MIR409, MIR410, MIR412, MIR4252, MIR4262, MIR4268, MIR4270, MIR4281, MIR4298, MIR4299, MIR4321, MIR4437,
MIR4456, MIR4488, MIR4634, MIR4754, MIR4756, MIR4759, MIR4768, MIR4778, MIR4783, MIR4787, MIR492, MIR504, MIR541, MIR548Q, MIR609, MIR618, MIR656, MIR663A, MIR7-2, MIR9-1, MIR935, MIXL1, MKX, MLLT10P1, MLPH,
MLXIPL, MMD2, MME, MMP11, MMP16, MMP23B, MMP25, MMRN1, MOGAT2, MOGAT3, MORC4, MOS, MOXD1, MPO, MPP2, MPPED2, MRAP2, MRGPRD, MRGPRE, MRGPRF, MS4A2, MS4A8, MSC, MSI1, MSLNL,
MST1L, MSTN, MT1B, MT3, MTARC2, MTMR7, MTNR1B, MUC12, MUC5B, MUC6, MYB, MYBPC2, MYCL, MYCN, MYCNOS, MYH14, MYH15, MYH7, MYH9, MYO15B, MYO18B, MYO3A, MYO5C, MYOCD, MYOD1,
MYOM1, MYOM2, MYRIP, NAALAD2, NALF1, NAP1L2, NAP1L3, NAT1, NAT16, NBEA, NBPF1, NCALD, NCAM1, NCAM2, NCAN, NCCRP1, NCR2, NDRG2, NDRG4, NDST4, NEBL, NECAB1, NECAB2, NECTIN3, NECTIN3-AS1,
NEFH, NEURL1, NEUROD2, NEUROG3, NFAM1, NFATC1, NFATC4, NGF, NGFR, NHEG1, NIBAN1, NICOL1, NID1, NIM1K, NINJ2, NKAIN1, NKAIN2, NKAIN3, NKAIN4, NKX2-1, NKX2-4, NKX2-8, NKX6-1, NKX6-2, NLGN1,
NLGN4X, NMNAT2, NMRK2, NMUR1, NOA1, NODAL, NOL4, NOS1, NOS1AP, NOSTRIN, NOTCH3, NOTO, NOTUM, NOVA1, NPAS1, NPAS3, NPBWR1, NPFFR1, NPFFR2, NPNT, NPPB, NPR1, NPTX2, NPW, NPY,
NPY2R, NPY6RP, NR0B1, NR1D2, NR1H4, NR1I3, NR2E1, NR4A1, NR5A1, NRCAM, NREP, NRG3, NRGN, NRIP3, NRROS, NRXN1, NSG1, NSUN7, NTM, NTN1, NTN3, NTRK3, NTSR1, NUDT14, NUP210,
NUP210P1, NWD2, NXPH1, NXPH2, NXPH3, NXPH4, OC90, OCA2, OCLN, ODAD2, OLFM2, OLFM3, OLIG1, OLIG2, OLIG3, OPRD1, OPRM1, OR10H2, OR10J5, OR10P1, OR10T2, OR1A2, OR1G1, OR1N2, OR2J2,
OR2W1, OR4E2, OR4F15, OR51B2, OR51T1, OR52E4, OR52I2, OR56A3, OR5A1, OR5AN1, OR5AU1, OR6B1, OR6C3, OR6C4, OR6C68, OR6M1, OR6P1, OR7A10, OR7A5, OR7C1, OR8A1, OR8B12, OR8D1, OR8S1, OSBP2,
OSR2, OTOP1, OTOP2, OTOP3, OTX2, P2RX2, P2RX5, P2RX5-TAX1BP3, P3H3, PABPC3, PABPC4L, PABPC5, PACSIN1, PADI2, PAGE3, PAK1, PAK5, PALM, PALM3, PANX2, PAPLN, PAPOLB, PAPPA, PAQR4, PAQR9,
PARM1, PATE3, PATE4, PAX1, PAX3, PAX4, PCDH10, PCDH17, PCDH18, PCDH19, PCDH20, PCDH8, PCDH9, PCDHB1, PCDHB19P, PCDHGA5, PCDHGA8, PCK1, PCP4, PCP4L1, PCSK1, PCSK2, PCSK4, PCSK5, PCSK9,
PDE10A, PDE1A, PDE3A, PDE4B, PDE4DIP, PDE6C, PDE9A, PDGFRB, PDGFRL, PDIA2, PDK4, PDLIM3, PDYN, PDZD4, PDZRN3, PDZRN4, PELI2, PENK, PERM1, PGGHG, PGLYRP4, PGM5, PHF21B, PHF24, PHF5A,
PHGR1, PHOSPHO1, PHOX2A, PHOX2B, PHYHIP, PHYHIPL, PIANP, PIEZO2, PIGR, PIK3AP1, PIK3CD, PIK3CD-AS1, PIP, PIP5K1B, PKD2L1, PKDCC, PKDREJ, PKN1, PLA1A, PLA2G2D, PLA2G2E, PLA2G3, PLA2G4E, PLAAT5, PLAG1,
PLAGL1, PLB1, PLCG2, PLCL2, PLCXD3, PLEKHA6, PLEKHA7, PLK5, PLPP2, PLPPR1, PLS3, PLXDC1, PLXNA4, PLXNC1, PLXND1, PMFBP1, PMP22, PNLIPRP1, PNMA2, PNMA3, PNMT, PNPLA1, PNPLA5, PODN, PODXL,
PODXL2, POFUT2, POM121L2, PON1, POU3F1, POU4F1, POU6F2, PP12613, PPARG, PPDPFL, PPFIA2, PPFIA3, PPFIBP2, PPM1E, PPM1H, PPM1N, PPP1R1B, PPP1R36, PPP1R3G, PPP2R2B, PPP2R2C, PRB4, PRDM16, PREX2, PRG2,
PRKAA2, PRKACG, PRKAG2, PRKAG3, PRKAR2B, PRKCG, PRKD1, PRKG1, PRLR, PROB1, PROK1, PROK2, PROKR1, PROM1, PROP1, PROX2, PROZ, PRPH, PRPS1L1, PRR18, PRR35, PRR5, PRSS1, PRSS33, PRSS36,
PRSS37, PRSS55, PRTG, PRTN3, PSD, PSKH2, PSMG1, PTENP1, PTF1A, PTGDR, PTGER3, PTGIS, PTGS1, PTH1R, PTH2R, PTPN5, PTPRD, PTPRJ, PTPRN2, PTPRO, PTPRR, PTPRT, PURG, PVALEF, PYDC1,
PYGO1, PZP2P, QSOX2, R3HDML, RAB11FIP4, RAB15, RAB39A, RAB6B, RAB6C, RAB9B, RAD21L1, RAD51AP1, RADIL, RADX, RAG1, RALYL, RAMP2, RAP1GAP, RAP1GAP2, RAPGEF4, RARRES2, RASAL1, RASAL3, RASD2, RASGEF1A,
RASGEF1B, RASGEF1C, RASGRF2, RASGRP2, RASGRP4, RASL10A, RASL12, RASSF2, RAX2, RBFOX1, RBM15, RBM20, RBM41, RBP4, RBP7, RBPJL, RBPMS2, RCOR2, RDH13, RDH8, REEP6, REM1, REPIN1, RET, RETN,
RFX4, RFX6, RGCC, RGL3, RGR, RGS11, RGS22, RGS4, RGS6, RGS7, RGS9BP, RHAG, RHBDL3, RHBG, RHOBTB1, RIBC2, RIC3, RIIAD1, RIMS1, RIMS2, RIN3, RIPK3, RIPK4, RIPOR2, RIT2,
RMST, RNASE1, RNASE10, RND1, RNF150, RNF157, RNF180, RNF182, RNF183, RNF185, RNF186, RNF39, ROBO1, ROBO2, ROCK1P1, ROPN1B, RORB, RPL13AP17, RPP25, RPRM, RPRML, RPS5, RPS6KA2, RRAD, RRAGD,
RSAD2, RSPO2, RSPO3, RTBDN, RTL5, RTN2, RTN4RL2, RUBCNL, RUNX1T1, RXFP3, RYR1, RYR2, S100A7P3, SACK1F, SACS, SALL2, SALL3, SALL4, SAMD7, SARM1, SATB1, SATB2, SBK1, SBSPON, SCAMP5,
SCG3, SCGB1C1, SCGB1D1, SCGB1D4, SCGB2A2, SCGB3A1, SCGB3A2, SCIN, SCML2, SCN1B, SCN3A, SCN5A, SCNN1B, SCNN1G, SCP2D1, SCRT1, SCTR, SCUBE1, SCUBE2, SCUBE3, SDC2, SDC3, SDHAP3, SDK1, SEC14L3,
SEC14L4, SEC14L5, SEC14L6, SEC61G, SELENOV, SEMA6C, SEMG1, SEMG2, SEPTIN3, SERHL2, SERPINA10, SERPINA4, SERPINA7, SERPINB10, SERPING1, SERTM1, SETX, SEZ6L, SEZ6L2, SFMBT2, SFRP4, SFRP5, SFTPB, SFTPC, SGCZ,
SGPP2, SGSH, SGSM1, SH2D7, SH3GL2, SHC2, SHC3, SHD, SHH, SHISA2, SHISA3, SHISA6, SHISA7, SHISA8, SHISAL2A, SHISAL2B, SHROOM2, SIAH3, SIDT1, SIGLEC1, SIGLEC14, SIGLEC7, SIGLEC9, SIM2, SIX1,
SIX6, SKAP1, SKOR1, SLA, SLAIN1, SLAMF9, SLC10A4, SLC11A1, SLC13A1, SLC13A4, SLC15A1, SLC15A3, SLC16A10, SLC16A11, SLC16A12, SLC16A6, SLC16A9, SLC17A2, SLC17A7, SLC17A8, SLC18A3, SLC1A2, SLC22A25, SLC22A3, SLC22A31,
SLC22A7, SLC24A3, SLC24A4, SLC24A5, SLC25A18, SLC25A48, SLC25A52, SLC26A11, SLC26A5, SLC27A2, SLC28A1, SLC2A10, SLC2A14, SLC2A4, SLC32A1, SLC34A1, SLC34A2, SLC35D3, SLC35F1, SLC35F4, SLC38A3, SLC43A1, SLC49A3, SLC4A4, SLC4A5,
SLC51A, SLC52A1, SLC5A12, SLC5A5, SLC5A7, SLC5A8, SLC60A1, SLC66A1LP, SLC6A13, SLC6A19, SLC6A2, SLC6A3, SLC6A4, SLC7A10, SLC7A14, SLC7A4, SLC7A9, SLC9A7, SLC9A7P1, SLCO2A1, SLCO4A1, SLCO4C1, SLCO5A1, SLIT2, SLITRK1,
SLITRK2, SLITRK3, SMAD6, SMARCD3, SMC1B, SMO, SMOC1, SMOC2, SMPD3, SNAI1, SNAI3, SNAP91, SNCB, SNORA71D, SNORD96B, SNTB1, SNTG1, SNTG2, SNX16, SNX22, SNX32, SOD3, SOFU1, SORBS1, SORBS2,
SORBS3, SORCS1, SORCS2, SORCS3, SOWAHA, SOWAHB, SOX1, SOX11, SOX18, SOX3, SOX8, SP7, SPACA1, SPACA3, SPAG6, SPATA13, SPATS1, SPDYE4, SPECC1, SPINK2, SPN, SPNS2, SPOCK2, SPOCK3, SPTBN4,
SPZ1, SRD5A2, SRSF12, SSPOP, SSTR1, SSTR2, SSTR3, SSTR4, SSUH2, ST14, ST6GAL2, ST6GALNAC5, ST8SIA1, ST8SIA6, STAC2, STAT5A, STK26, STK3, STK32A, STK32C, STK33, STOX1, STOX2, STUM, STX1B,
STXBP5L, STXBP6, SULT1C2, SULT2A1, SUN5, SUSD4, SV2A, SV2B, SV2C, SVEP1, SYBU, SYCN, SYMPK, SYNDIG1, SYNGR1, SYNGR3, SYNPR, SYPL2, SYT10, SYT17, SYT3, SYT5, SYT9, TAC3, TACC1,
TACR3, TAFA2, TAFA4, TAFA5, TAL1, TAMALIN, TAS2R39, TAS2R40, TAS2R60, TBC1D21, TBC1D3, TBC1D30, TBC1D3F, TBC1D3P5, TBC1D8B, TBKBP1, TBX1, TBX10, TBX15, TBX2, TBXT, TCEA3, TCEAL3, TCERG1L, TCF15,
TCF21, TCF24, TCL6, TDRD9, TEAD3, TECTB, TEK, TEKT1, TEKT3, TEKTL1, TENM2, TERT, TESC, TET1, TEX36, TF, TFAP2D, TFAP2E, THBS4, THEMIS, THPO, THSD7A, THTPA, THY1, TIAM1,
TIGD3, TINCR, TLCD3B, TLL2, TLX2, TM6SF1, TM6SF2, TMC3, TMC5, TMEFF2, TMEM108, TMEM121B, TMEM130, TMEM266, TMEM273, VCF2
